Organism: Candida albicans SC5314
Source: Gene Ontology annotations
Aspect: biological process
Evidence codes: IBA biological aspect of ancestor

Genes annotated directly (1):
- CAALFM_C602410WA (NAD(+) diphosphatase): involved in, IBA

GO term: NADP+ catabolic process
The chemical reactions and pathways resulting in the breakdown of nicotinamide adenine dinucleotide phosphate (NADP+), a coenzyme that interconverts with its reduced form, NADPH, in many redox and biosynthetic reactions.
Identifier: GO:0006742
Synonyms: NADP (oxidized) catabolic process; NADP (oxidized) catabolism; NADP (reduced) catabolic process; NADP (reduced) catabolism; NADP breakdown; NADP catabolic process
Parent terms: is a purine nucleotide catabolic process; is a NADP+ metabolic process; is a pyridine nucleotide catabolic process
